Organism: Mus musculus
Source: CellMarker 2.0
Tissue: Distal lung endoderm
Condition: normal

Marker genes (2):
- Sox9 (SRY (sex determining region Y)-box 9): experiment (PMID 30782824)
- Id2 (inhibitor of DNA binding 2): experiment (PMID 30782824)

Cell type: Progenitor cell, Distal lung endoderm
Cell Ontology: CL:0011026
Papers: Early lineage specification defines alveolar epithelial ontogeny in the murine lung. Proceedings of the National Academy of Sciences of the United States of America 2019 (PMID 30782824)
